Organism: Homo sapiens
Source: ChEA3 tissue library, circulatory
Content: genes co-expressed with the factor in samples of this tissue

Co-expressed genes (300):
AARS1P1, ABC12-47043100G14.2, ABHD17AP7, AC003958.6, AC004062.2, AC004866.1, AC005040.3, AC005042.1, AC005176.1, AC005176.3, AC005178.1, AC005626.3, AC005741.2, AC005777.3, AC005794.1, AC006070.12, AC006133.7, AC006328.1, AC006328.9, AC006335.10, AC006390.4, AC006499.9, AC007115.3, AC007322.1, AC007322.3,
AC007322.5, AC007742.3, AC007967.2, AC007967.4, AC008622.1, AC008641.1, AC008984.7, AC009161.1, LINC03052, AC009237.6, AC009477.7, AC009480.4, AC009491.1, AC009892.2, AC009947.5, AC009969.1, AC010086.5, AC010141.1, AC010141.6, AC010141.8, AC010154.2, AC010518.2, AC010518.3, AC011233.2, AC011380.1,
AC012005.2, AC012075.1, AC012363.1, AC013410.2, AC013442.1, AC015818.6, AC016734.1, AC018696.4, AC018880.1, AC018902.1, AC019185.3, AC022210.1, AC023274.4, AC023274.6, AC024082.3, AC026449.1, AC027124.2, AC027124.3, AC053503.2, AC055866.1, AC062016.3, AC063956.1, AC063956.2, AC068287.1, AC069499.1,
AC073130.2, AC073464.6, AC078974.2, AC087499.8, AC087651.1, AC090955.5, AC091069.1, AC091304.1, AC092170.1, AC092601.1, AC092628.3, AC097463.2, AC097499.2, AC098784.1, AC103563.3, AC103563.6, AC104581.1, AC105009.1, AC106901.1, AC112719.1, AC114755.2, AC126407.1, AC127391.3, AC133104.2, AC136616.3,
AC137675.1, AC138623.1, AC171558.2, ADAM20P3, AF196972.10, AF228730.5, AF238380.8, AGPAT5P1, AL031601.4, AL049872.1, AL135842.1, AL138751.1, AL158839.1, AL162426.1, AL356135.1, AL591704.7, AL645922.1, AP000244.11, AP000350.8, AP000567.27, AP000648.3, AP000705.6, AP000859.4, AP001506.1, AP001888.1,
AP006294.2, AP1B1P2, APOOP3, ARAFP1, ARAFP2, ARAFP3, ARL2BPP7, ARL2BPP8, ARL5AP1, ATP5MC1P8, ATP6V0E1P4, B3GNT2P1, BCRP9, BNIP3P31, BOD1P2, BOLA3P1, BPY2DP, BRD9P1, BRK1P2, BRWD1P1, BRWD1P2, BTBD7P2, BTG4P1, BUB1P1, C1QL1P1,
CDRT15P5, C2orf69P4, CALML5, CDY12P, CDY13P, CDY14P, CDY15P, CDY17P, CDY19P, CDY1B, CDY23P, CDY2B, CDY5P, CDY8P, CDY9P, CEND1P1, CFTRP3, CH17-132F21.4, CH17-184J24.2, CH17-184J24.3, CH17-184J24.4, CH17-184J24.5, CH17-212P11.6, CH17-212P11.8, CH17-220P3.1,
CH17-220P3.2, CH17-220P3.3, CH17-223I5.1, CH17-223I5.10, CH17-223I5.7, CH17-333M13.2, CH17-60O17.6, CHEK2P3, CHEK2P4, CLUHP2, COX6CP8, CR753845.1, CR759815.1, CR847794.1, CRIP1P1, CRYGEP, CRYGGP, CST11, CST9LP2, CSTP1, CT45A8, CT45A9, CT476828.1, CT476828.10, CT476828.11,
CT476828.12, CT476828.13, CT476828.14, CT476828.15, CT476828.16, CT476828.17, CT476828.18, CT476828.19, CT476828.2, CT476828.22, CT476828.23, CT476828.24, CT476828.25, CT476828.3, CT476828.4, CT476828.6, CT476828.7, CT476828.8, CT476828.9, CT47A1, CT47A10, CT47A2, CT47A3, CT47A4, CT47A5,
CT47A6, CT47A7, CT47A8, CT47A9, CTA-21C21.1, CTA-415G2.2, CTB-47B8.4, CTB-60E11.12, CTB-83J4.3, CTC-233O10.1, CTC-258N23.3, CTC-281M20.3, CTC-394G3.1, CTC-457E21.4, CTC-457E21.7, CTC-550B14.10, CTC-575C13.3, CTC-661I16.2, CTD-2008P7.7, CTD-2031P19.4, CTD-2054H24.1, CTD-2057D4.2, CTD-2132H18.3, CTD-2132H18.5, CTD-2151A2.2,
CTD-2151A2.3, CTD-2151L9.2, CTD-2194M22.1, CTD-2197M16.1, CTD-2267G17.2, CTD-2302A16.2, CTD-2331H12.9, CTD-2335L22.6, CTD-2356P16.6, CTD-2358C21.2, CTD-2533K21.1, CTD-2535P7.2, CTD-2537L20.1, CTD-2538G9.3, CTD-2564P9.3, CTD-2616J11.15, CTD-3073N11.7, CTD-3216D2.4, CXorf51B, CYB5AP5, CYCSP12, CYCSP22, CYCSP27, CYCSP42, CYCSP8,
CYP4A26P, CYP4F36P, DASS-397D15.4, DASS-397D15.5, DDX43P2, DEFA11P, DEFA9P, DEFB104A, DEFB104B, DEFB105A, DEFB105B, DEFB107A, DEFB107B, DEFB108A, DEFB110, DEFB112, DEFB113, DEFB114, DEFB133, DEFT1P, DKKL1P1, DNAJC19P2, DNAJC19P3, DNM1P30, DNM1P48

Transcription factor: LEUTX (leucine twenty homeobox)
